Organism: Homo sapiens
Source: Harmonizome dataset ENCODE Transcription Factor Targets
Set type: transcription factor
Association: target gene-transcription factor associations by binding of transcription factor near transcription start site of gene
Measurement: transcription factor DNA-binding by ChIP-seq

Genes (36):
ALOXE3 TIA1 SACM1L MIR760 PRMT5 B3GNT1 MIR4521 DPP9 HCG11 H4C8 LTA4H POLR3E LOC643770 RMRP SHF LINC00324 AGBL5 VTRNA1-1 HES7 ANG HSPA6 NCOA7 CCDC107 FMC1 KNL1
METTL26 NDUFS7 CFAP418 VTRNA1-3 RNASE4 VTRNA1-2 POLG ILF2 LUC7L2 HMGN4 PPP6R3

Set: POLR3G
polymerase (RNA) III (DNA directed) polypeptide G (32kD).  (NCBI Entrez Gene Database, 10622)
Link: http://www.ncbi.nlm.nih.gov/gene/10622
